Relations of Homo sapiens PPP3CB in curated interaction databases, through Pathway Commons

PPP3CB interacts with AATK (IntAct/BioGRID) [PMID 28065597]; AHNAK (IntAct/BioGRID) [PMID 27880917]; ARMT1 (IntAct/BioGRID) [PMID 27880917]; ATG7 (BioGRID) [PMID 22863883]; ATOH8 (IntAct) [PMID 26496921]; BCAR1 (BioGRID) [PMID 33001583]; CACNA1H (IntAct) [PMID 23669360]; CACNG2 (HPRD) [PMID 9655484]; CALM1 (BioGRID) [PMID 27880917, 33961781, 35271311]; CALM2 (IntAct/BioGRID) [PMID 27880917, 33961781, 35271311]; CALM3 (BioGRID) [PMID 27880917, 33961781, 35271311]; CDR2 (IntAct/BioGRID) [PMID 28514442]; CEP76 (BioGRID) [PMID 23443559]; COX5A (IntAct/BioGRID) [PMID 26496610]; CRTC2 (IntAct/BioGRID) [PMID 28514442]; CSNK2A2 (BioGRID) [PMID 35271311]; DDX39A (BioGRID) [PMID 32393512]; DEFA1 (IntAct/BioGRID) [PMID 28514442, 33961781]; DEFA1B (IntAct/BioGRID) [PMID 28514442, 33961781]; DNAAF10 (BioGRID) [PMID 22863883]; EGFR (IntAct/BioGRID) [PMID 28065597]; ELAVL1 (BioGRID) [PMID 19322201]; FAM163B (BioGRID) [PMID 33961781]; FBXL17 (BioGRID) [PMID 31560077]; GABARAPL2 (IntAct) [PMID 20562859].
PPP3CB interacts with GRB10 (IntAct/BioGRID) [PMID 31980649]; GRB2 (IntAct) [PMID 17474147]; GRIK2 (BIND) [PMID 16102538]; GSK3A (IntAct/BioGRID) [PMID 27880917, 33961781]; HOXC5 (BioGRID) [PMID 33961781]; HSPA9 (IntAct/BioGRID) [PMID 26496610]; IRAK1 (BioGRID) [PMID 21903422]; IRF2 (IntAct/BioGRID) [PMID 21903422]; JUN (BioGRID) [PMID 17952113]; KCNK18 (BioGRID) [PMID 33961781]; KLRG2 (IntAct/BioGRID) [PMID 28514442, 33961781]; KRAS (BioGRID) [PMID 30639242]; LBH (IntAct/BioGRID) [PMID 27880917]; LMTK2 (IntAct/BioGRID) [PMID 28065597]; MAGEA3 (BioGRID) [PMID 31267705]; MAPT (IntAct) [PMID 35063084]; MARCHF7 (BioGRID) [PMID 24905733]; MLH1 (BioGRID) [PMID 17148452]; MYC (BioGRID) [PMID 30415952]; MYOZ2 (HPRD) [PMID 11114196]; MYOZ3 (HPRD) [PMID 11842093]; NFATC2 (HPRD) [PMID 8631904, 9660947]; PARD3B (BioGRID) [PMID 33961781]; PDE4D (BioGRID) [PMID 20647544]; PDHB (IntAct/BioGRID) [PMID 26186194, 28514442, 33961781].
PPP3CB interacts with PHF5A (IntAct/BioGRID) [PMID 26496610]; PI4KA (IntAct/BioGRID) [PMID 27880917]; PLEKHA4 (BioGRID) [PMID 31091453]; PMEPA1 (BioGRID) [PMID 33961781]; PPP1CC (IntAct) [PMID 24366813]; PPP1R13B (IntAct/BioGRID) [PMID 24366813]; PPP1R3A (BioGRID) [PMID 24366813]; PPP3CA (BioGRID/HPRD) [PMID 12809556, 33961781, 35831314]; PPP3CC (IntAct/BioGRID) [PMID 26186194, 28514442, 33961781]; PPP3R1 (IntAct/BioGRID) [PMID 27880917]; PPP3R2 (BioGRID) [PMID 33961781]; PRNP (IntAct/BioGRID) [PMID 29791485]; PTK7 (IntAct/BioGRID) [PMID 28065597]; RAD51 (IntAct/BioGRID) [PMID 26496610]; RASSF2 (BioGRID) [PMID 26186194]; RBM17 (IntAct/BioGRID) [PMID 26496610]; RBM39 (BioGRID) [PMID 35271311]; RCAN1 (IntAct/BioGRID/HPRD) [PMID 12809556, 27880917, 28514442, 33961781, 35914814]; RCAN2 (IntAct/BioGRID) [PMID 26186194, 28514442, 33961781]; RCAN3 (IntAct/BioGRID) [PMID 26186194, 27880917, 28514442, 33961781]; ROR2 (IntAct/BioGRID) [PMID 28065597]; RSRC1 (IntAct/BioGRID) [PMID 26496610]; RUNX1 (IntAct) [PMID 35914814]; SH3KBP1 (IntAct/BioGRID) [PMID 31980649]; SLC8A1 (HPRD) [PMID 15557343].
PPP3CB interacts with SLC8A2 (HPRD) [PMID 15557343]; SLC8A3 (HPRD) [PMID 15557343]; SOCS3 (HPRD) [PMID 11970967]; SPATA33 (BioGRID) [PMID 33961781]; SRSF5 (BioGRID) [PMID 22863883]; TBC1D10C (IntAct/DIP) [PMID 17230191]; TFEB (IntAct/DIP) [PMID 25720963]; TMEM200A (IntAct/BioGRID) [PMID 28514442, 33961781]; TNS4 (BioGRID) [PMID 33961781]; TRIM16 (BioGRID) [PMID 27693506]; TRIM67 (BioGRID) [PMID 36215168]; TUBGCP3 (BioGRID) [PMID 23443559]; VPS25 (BioGRID) [PMID 22863883]; VPS36 (BioGRID) [PMID 22863883]; WDR12 (BioGRID) [PMID 22863883]; ZRANB1 (BioGRID) [PMID 35944360]; ZYX (IntAct/BioGRID) [PMID 27880917].
PPP3CB is affected by calcium(2+) (IntAct) [PMID 8631904, 9660947, 11015619, 11123943, 14681455, 15757646 and 5 more]; iron(3+) (IntAct) [PMID 8631904, 9660947, 11015619, 11123943, 14681455, 15757646 and 5 more]; zinc(2+) (IntAct) [PMID 8631904, 9660947, 11015619, 11123943, 14681455, 15757646 and 5 more].
PPP3CB is in a complex with AKAP5 (IntAct) [PMID 11015619, 14681455]; CALM2 (IntAct) [PMID 8631904, 9660947, 11015619, 11123943, 14681455, 15757646 and 5 more]; PPP3CA (CORUM) [PMID 12809556]; PPP3R1 (IntAct) [PMID 8631904, 9660947, 9794241, 11015619, 11123943, 14681455 and 6 more]; PPP3R2 (IntAct) [PMID 8631904, 9660947, 11015619, 11123943, 14681455, 15757646 and 5 more]; RCAN1 (CORUM) [PMID 12809556].